microRNA set: RP11-5N23.3
Species: Homo sapiens
Database: miEAA, NPInter mature

microRNAs (12):
- hsa-miR-130a-3p
- hsa-miR-130b-3p
- hsa-miR-140-3p
- hsa-miR-19b-1-5p
- hsa-miR-301a-3p
- hsa-miR-301b-3p
- hsa-miR-361-3p
- hsa-miR-3666
- hsa-miR-4295
- hsa-miR-454-3p
- hsa-miR-670-5p
- hsa-miR-9-5p
